# Pre-NOTCH Expression and Processing

Organism: Homo sapiens
Source: miEAA, miRPathDB Reactome mature

microRNAs (87):
hsa-miR-3935, hsa-miR-5004-3p, hsa-miR-4758-5p, hsa-miR-629-5p, hsa-miR-107, hsa-miR-30e-5p, hsa-miR-3654, hsa-miR-185-5p, hsa-miR-615-3p, hsa-miR-18a-5p, hsa-miR-186-5p, hsa-miR-24-3p, hsa-miR-194-5p, hsa-miR-30d-5p, hsa-miR-34a-5p, hsa-miR-200c-3p, hsa-miR-675-5p, hsa-miR-628-3p, hsa-miR-4776-5p, hsa-miR-4746-3p, hsa-miR-93-5p, hsa-miR-101-3p, hsa-miR-6802-5p, hsa-miR-760, hsa-miR-221-3p,
hsa-miR-17-5p, hsa-miR-92a-3p, hsa-miR-1238-5p, hsa-miR-330-3p, hsa-miR-146a-5p, hsa-miR-4766-5p, hsa-miR-34c-5p, hsa-miR-5572, hsa-miR-6756-5p, hsa-miR-1293, hsa-miR-652-3p, hsa-miR-1276, hsa-miR-497-5p, hsa-miR-6782-3p, hsa-miR-4643, hsa-miR-363-5p, hsa-miR-15a-5p, hsa-miR-16-5p, hsa-miR-9-3p, hsa-miR-3619-3p, hsa-miR-6822-3p, hsa-miR-20a-5p, hsa-miR-6766-5p, hsa-miR-543, hsa-miR-152-3p,
hsa-miR-106a-5p, hsa-miR-9-5p, hsa-miR-4264, hsa-miR-139-5p, hsa-miR-138-5p, hsa-miR-6839-3p, hsa-miR-5693, hsa-miR-30b-5p, hsa-miR-325, hsa-miR-424-5p, hsa-miR-148a-3p, hsa-miR-100-5p, hsa-miR-15b-5p, hsa-miR-8057, hsa-miR-935, hsa-miR-195-5p, hsa-miR-6748-5p, hsa-miR-3940-5p, hsa-miR-299-5p, hsa-miR-382-3p, hsa-miR-146a-3p, hsa-miR-92b-5p, hsa-miR-6745, hsa-miR-4507, hsa-miR-4483,
hsa-miR-23b-3p, hsa-miR-4312, hsa-miR-92a-1-5p, hsa-miR-491-3p, hsa-miR-200b-3p, hsa-miR-6868-3p, hsa-miR-6885-3p, hsa-miR-6793-5p, hsa-miR-6838-5p, hsa-miR-31-5p, hsa-miR-30c-5p, hsa-miR-320c
